# normal protein localization to cell tip during nitrogen starvation

Organism: Schizosaccharomyces pombe
Source: PomBase single-locus phenotype annotations

A cell phenotype in which the localization of a protein to the cell tip is normal (i.e. indistinguishable from wild type) when the cell is subject to nitrogen starvation.

Genes whose perturbation gives this phenotype (2):
- cdc8 (tropomyosin): cdc8-F41 (amino_acid_mutation, Not assayed or wild type, microscopy) PMID:19627505
- cfr1 (CHS5-like protein Cfr1): cfr1delta (deletion, microscopy) PMID:19627505

Identifier: FYPO:0006385
Synonyms: normal protein localisation to cell tip during nitrogen starvation; normal protein localization to cell end during nitrogen starvation; normal protein localization to cell tip during nitrogen depletion; normal protein localization to cell tip during nitrogen deprivation
Parent terms: is a normal protein localization
